microRNA set: ZC4H2
Species: Homo sapiens
Database: miEAA, miRTarBase mature

microRNAs (5):
- hsa-miR-152-5p
- hsa-miR-182-3p
- hsa-miR-218-2-3p
- hsa-miR-4539
- hsa-miR-597-3p
